# Decreased Angiogenesis MP:0005602

Organism: Mus musculus
Source: Enrichr library MGI Mammalian Phenotype Level 4 2024
Set type: genes associated with a phenotype
Resource: http://www.informatics.jax.org/

Genes (78):
- Abi1 (abl interactor 1)
- Agtr2 (angiotensin II receptor, type 2)
- Angpt1 (angiopoietin 1)
- Angptl4 (angiopoietin-like 4)
- Arhgap31 (Rho GTPase activating protein 31)
- Arhgef4 (Rho guanine nucleotide exchange factor 4)
- Atp2a2 (ATPase, Ca++ transporting, cardiac muscle, slow twitch 2)
- Bcas3 (BCAS3 microtubule associated cell migration factor)
- Ccdc88a (coiled coil domain containing 88A)
- CCL13
- Ccm2 (cerebral cavernous malformation 2)
- Ccn2 (cellular communication network factor 2)
- Cd44 (CD44 antigen)
- Cdh5 (cadherin 5)
- Cemip (cell migration inducing protein, hyaluronan binding)
- Chm (CHM Rab escort protein)
- Clic4 (chloride intracellular channel 4)
- Crebbp (CREB binding protein)
- Ctss (cathepsin S)
- Dcbld2 (discoidin, CUB and LCCL domain containing 2)
- Dusp3 (dual specificity phosphatase 3 (vaccinia virus phosphatase VH1-related))
- Egfl7 (EGF-like domain 7)
- Eng (endoglin)
- Epor (erythropoietin receptor)
- Epo (erythropoietin)
- Esam (endothelial cell-specific adhesion molecule)
- Esm1 (endothelial cell-specific molecule 1)
- F11r (F11 receptor)
- Fbln5 (fibulin 5)
- Fbxw7 (F-box and WD-40 domain protein 7)
- Flvcr2 (feline leukemia virus subgroup C cellular receptor 2)
- Folh1 (folate hydrolase 1)
- Foxf1 (forkhead box F1)
- Fzd4 (frizzled class receptor 4)
- G6pdx (glucose-6-phosphate dehydrogenase X-linked)
- Gpr4 (G protein-coupled receptor 4)
- Hif1a (hypoxia inducible factor 1, alpha subunit)
- Icam1 (intercellular adhesion molecule 1)
- Itgb4 (integrin beta 4)
- Jcad (junctional cadherin 5 associated)
- Elk3 (ETS transcription factor ELK3)
- Klf5 (Kruppel-like transcription factor 5)
- Lrp5 (low density lipoprotein receptor-related protein 5)
- Map3k3 (mitogen-activated protein kinase kinase kinase 3)
- Mapk7 (mitogen-activated protein kinase 7)
- Memo1 (mediator of cell motility 1)
- Mmp13 (matrix metallopeptidase 13)
- Mmp14 (matrix metallopeptidase 14 (membrane-inserted))
- Mmp2 (matrix metallopeptidase 2)
- Mmp25 (matrix metallopeptidase 25)
- Notch1 (notch 1)
- Nr2f2 (nuclear receptor subfamily 2, group F, member 2)
- Nrarp (Notch-regulated ankyrin repeat protein)
- Nrp1 (neuropilin 1)
- Pdgfrb (platelet derived growth factor receptor, beta polypeptide)
- Pknox1 (Pbx/knotted 1 homeobox)
- Plat (plasminogen activator, tissue)
- Plaur (plasminogen activator, urokinase receptor)
- Pld1 (phospholipase D1)
- Plekhg5 (pleckstrin homology and RhoGEF domain containing G5)
- Plg (plasminogen)
- Rac2 (Rac family small GTPase 2)
- Ramp2 (receptor (calcitonin) activity modifying protein 2)
- Rap1a (Rap1a member of RAS oncogene family)
- Rnf7 (ring finger protein 7)
- Robo4 (roundabout guidance receptor 4)
- Runx2 (runt related transcription factor 2)
- Sdc2 (syndecan 2)
- Sdc4 (syndecan 4)
- Serpine1 (serine (or cysteine) peptidase inhibitor, clade E, member 1)
- Shc1 (src homology 2 domain-containing transforming protein C1)
- Smad5 (SMAD family member 5)
- THUMPD3-AS1
- Tlr2 (toll-like receptor 2)
- Tlr4 (toll-like receptor 4)
- Tnni2 (troponin I, skeletal, fast 2)
- Vash2 (vasohibin 2)
- Vegfa (vascular endothelial growth factor A)
